pro-B cell differentiation (GO:0002328)
Homo sapiens, miEAA, GO Annotations indirect mature

microRNAs (169):
hsa-miR-106a-5p, hsa-miR-106b-5p, hsa-miR-1193, hsa-miR-122b-3p, hsa-miR-1251-5p, hsa-miR-1252-5p, hsa-miR-1253, hsa-miR-1267, hsa-miR-1279, hsa-miR-1287-3p, hsa-miR-129-1-3p, hsa-miR-129-2-3p, hsa-miR-129-5p, hsa-miR-1292-5p, hsa-miR-130a-3p, hsa-miR-130b-3p, hsa-miR-132-3p, hsa-miR-133a-3p, hsa-miR-138-5p, hsa-miR-139-3p, hsa-miR-140-5p, hsa-miR-1468-3p, hsa-miR-150-5p, hsa-miR-151a-5p, hsa-miR-16-5p,
hsa-miR-17-5p, hsa-miR-185-3p, hsa-miR-191-5p, hsa-miR-19a-3p, hsa-miR-19b-3p, hsa-miR-203a-5p, hsa-miR-204-5p, hsa-miR-20a-5p, hsa-miR-20b-5p, hsa-miR-21-3p, hsa-miR-211-5p, hsa-miR-212-3p, hsa-miR-2392, hsa-miR-25-3p, hsa-miR-2681-5p, hsa-miR-26b-5p, hsa-miR-299-5p, hsa-miR-301a-3p, hsa-miR-301b-3p, hsa-miR-3065-5p, hsa-miR-30a-5p, hsa-miR-30b-5p, hsa-miR-30c-5p, hsa-miR-30d-5p, hsa-miR-30e-5p,
hsa-miR-31-5p, hsa-miR-3127-3p, hsa-miR-3134, hsa-miR-3158-5p, hsa-miR-3163, hsa-miR-3187-3p, hsa-miR-32-5p, hsa-miR-335-5p, hsa-miR-338-3p, hsa-miR-340-5p, hsa-miR-3529-3p, hsa-miR-3613-3p, hsa-miR-3616-5p, hsa-miR-3618, hsa-miR-3622b-5p, hsa-miR-363-3p, hsa-miR-3658, hsa-miR-3662, hsa-miR-3666, hsa-miR-367-3p, hsa-miR-369-3p, hsa-miR-4276, hsa-miR-4278, hsa-miR-4279, hsa-miR-4295,
hsa-miR-4307, hsa-miR-4315, hsa-miR-432-3p, hsa-miR-4428, hsa-miR-4434, hsa-miR-4435, hsa-miR-4470, hsa-miR-4475, hsa-miR-4516, hsa-miR-4531, hsa-miR-454-3p, hsa-miR-4656, hsa-miR-4659a-5p, hsa-miR-4659b-5p, hsa-miR-4687-5p, hsa-miR-4688, hsa-miR-4701-5p, hsa-miR-4720-5p, hsa-miR-4776-3p, hsa-miR-4790-5p, hsa-miR-4795-5p, hsa-miR-4799-3p, hsa-miR-4802-3p, hsa-miR-489-3p, hsa-miR-5190,
hsa-miR-519a-3p, hsa-miR-519b-3p, hsa-miR-519c-3p, hsa-miR-519d-3p, hsa-miR-526b-3p, hsa-miR-539-5p, hsa-miR-548a-3p, hsa-miR-548ac, hsa-miR-548ae-3p, hsa-miR-548ah-3p, hsa-miR-548aj-3p, hsa-miR-548aj-5p, hsa-miR-548am-3p, hsa-miR-548aq-3p, hsa-miR-548ar-3p, hsa-miR-548aw, hsa-miR-548az-3p, hsa-miR-548az-5p, hsa-miR-548bb-3p, hsa-miR-548c-3p, hsa-miR-548d-3p, hsa-miR-548e-3p, hsa-miR-548f-3p, hsa-miR-548f-5p, hsa-miR-548g-5p,
hsa-miR-548h-3p, hsa-miR-548j-3p, hsa-miR-548s, hsa-miR-548t-5p, hsa-miR-548x-3p, hsa-miR-548x-5p, hsa-miR-548z, hsa-miR-555, hsa-miR-5571-5p, hsa-miR-5582-3p, hsa-miR-5588-5p, hsa-miR-5590-5p, hsa-miR-561-3p, hsa-miR-5684, hsa-miR-5703, hsa-miR-573, hsa-miR-576-3p, hsa-miR-588, hsa-miR-596, hsa-miR-602, hsa-miR-6082, hsa-miR-6085, hsa-miR-618, hsa-miR-6740-5p, hsa-miR-6743-5p,
hsa-miR-6749-3p, hsa-miR-6756-3p, hsa-miR-6779-3p, hsa-miR-6789-5p, hsa-miR-6813-5p, hsa-miR-6824-5p, hsa-miR-6832-3p, hsa-miR-6853-5p, hsa-miR-6882-5p, hsa-miR-6884-3p, hsa-miR-6885-3p, hsa-miR-6886-3p, hsa-miR-7159-5p, hsa-miR-7845-5p, hsa-miR-92a-3p, hsa-miR-92b-3p, hsa-miR-93-5p, hsa-miR-95-5p, hsa-miR-98-5p
